Organism: Homo sapiens
Source: miEAA, NPInter mature

microRNAs (31):
- hsa-miR-129-5p
- hsa-miR-138-2-3p
- hsa-miR-141-3p
- hsa-miR-154-3p
- hsa-miR-181b-3p
- hsa-miR-188-3p
- hsa-miR-199a-5p
- hsa-miR-199b-5p
- hsa-miR-200a-5p
- hsa-miR-23b-3p
- hsa-miR-296-3p
- hsa-miR-300
- hsa-miR-324-3p
- hsa-miR-376b-3p
- hsa-miR-376c-3p
- hsa-miR-378a-5p
- hsa-miR-378b
- hsa-miR-378c
- hsa-miR-378d
- hsa-miR-378e
- hsa-miR-378f
- hsa-miR-381-3p
- hsa-miR-382-5p
- hsa-miR-4262
- hsa-miR-485-3p
- hsa-miR-487a-3p
- hsa-miR-489-3p
- hsa-miR-551a
- hsa-miR-6866-3p
- hsa-miR-7-2-3p
- hsa-miR-876-5p

microRNA set: LL22NC03-80A10.6
